Organism: Xenopus laevis
Source: Gene Ontology annotations
Aspect: molecular function
Evidence codes: IEA electronic annotation; ISS sequence or structural similarity

Genes annotated directly (2):
- dtwd1.L (DTW domain containing 1 L homeolog): enables, IEA; ISS
- dtwd2.L (DTW domain containing 2 L homeolog): enables, IEA

GO term: tRNA-uridine aminocarboxypropyltransferase activity
Catalysis of the reaction: a uridine in tRNA + S-adenosyl-L-methionine = a 3-[(3S)-3-amino-3-carboxypropyl]uridine in tRNA + S-methyl-5'-thioadenosine + H+.
Identifier: GO:0016432
Parent terms: is a transferase activity, transferring alkyl or aryl (other than methyl) groups; is a catalytic activity, acting on a tRNA
